Set: Abnormal Colon Morphology MP:0000495
Species: Mus musculus
Database: Enrichr library MGI Mammalian Phenotype Level 4 2024
Set type: genes associated with a phenotype
Resource: http://www.informatics.jax.org/

Genes (72):
Actg2 Ahr Anxa1 Atp5if1 Bcam Bdnf Cbx2 Cdx2 Ceacam1 Cftr Cyld Dact1 Edn3 Ednrb Egfr Epcam Fam3d Fem1a Fermt1 Ffar2 Fgf10 Gast Gli3 Gnai2 Hr
Il10 Il22 Il2ra Kcnn4 Kif26a Krt8 Lmna Ltb Ltbp4 Lypd8 Map3k8 Muc2 Ndst4 Nfil3 Nfkb1 Nr5a2 Plg Ppia Prkdc Psmb11 Ptgs2 Raph1 Rela Ret Retnlb
Ripk1 Rorc Runx3 Sestd1 Shh Slc12a2 Slc12a5 Slc17a8 Slc19a1 Slc26a3 Slc29a3 St6galnac1 Tcf7l2 Tfr2 Tlx2 Tmem248 Tnfaip8 Trim31 Ttll3 Ush1c Vdr Wnt5a
